Kinase: MAPK8 (mitogen-activated protein kinase 8)
Organism: Homo sapiens
Source: KEA3, HIPPIE library
Content: binding partners from HIPPIE

Interacting proteins (202):
KRT8 TP73 CASP10 H2AX MAP2K1 MAP2K7 SNCG DUSP7 GORASP2 MAPK8IP1 FASLG RASSF1 EZR AKT1 NR4A1 RAD18 GFPT1 HSPA8 RAC1 ELP1 MAPK1 VRK2 MAPK8IP2 VANGL2 RPLP2
RB1 SF1 ITSN1 WDR62 TNFRSF10B BCL2 SCAND1 PPP2CA PKMYT1 RPS6KB1 PRR3 TAF1D JUN MBP BCL2L1 AIMP1 FADD STAT3 ATF7 CDKN2C BLMH CCT2 CBL BMPR2 PRKD1
CEBPA MAPK8IP3 DAB2 MAPKAP1 ELK4 SMAD3 NFATC2 APBB1 HDAC1 CCDC88C SCOC PAX2 HSF4 DUS4L MAP2K4 LAMP3 YWHAZ RABL3 TCP1 HDAC9 RPTOR HNF4A ATE1 SMAD2 PXN
DUSP22 CAMP ITCH NEK4 MTOR IRF3 PIAS2 IRAK1 STAB2 APP CSNK2A2 JDP2 ELK1 NFE2L2 EGFR SPAG9 CSN2 EEF2K MAPK9 JUNB APLP2 ZNF219 ZNF605 JKAMP CCT6A
HIVEP1 IL27RA MAP3K7 EP300 BAD CRK TNFSF11 MAP3K2 CCT4 NCOA3 PPARG ARHGDIA TJP2 CASP3 BMF GEMIN5 CRKL CRTC3 HSF1 SP1 SNCA MSN FZR1 CDKN1B NFE2
STK11IP SPIB MAP3K11 REL H2AC20 ID2 HSD17B4 ANXA7 PPP2CB SERPINB4 RAF1 CDC42 NFATC3 TRAF6 DUSP10 BCL7A TKT FLNB MAPK8 CTSC DUS1L COG2 MAPKBP1 RET MYC
PHLPP1 PSMD2 PNRC1 SERPINB3 MAP2K2 PRKDC MAP3K4 BCAR1 BID SIRT1 CCT8 CDKN1A SPI1 FAS GANAB TNFRSF1A TRAF2 IRS1 SUN2 RHOA NR3C1 SHC1 WWOX MAP3K1 MKNK2
TFCP2 TP53 CASP8 JUND BCL2L11 CDT1 ATF2 NUP98 ETV1 ELK3 PPM1B DCP1A HSP90AA1 MAPK3 CTNNB1 MAPK14 CCT3 KCNAB3 SSU72 RBM15 PDPK1 PIK3R1 GSTP1 BANP SH3BP5
MAP1B MAPT
